MP_ABNORMAL_SENSORY_CAPABILITIES_REFLEXES_NOCICEPTION
Mus musculus, MSigDB 2026.2.Mm, Mammalian Phenotype Ontology

inability or altered ability to respond to a sensory stimulus

Exact source: MP:0002067

Members (1484):
Fbxo30, Il10, Inpp4a, Foxred2, Rbpj, Mir34a, Hsbp1l1, Iigp1c, Galnt12, Kmt5b, Agtr2, Irx1, P2rx6, Prpf6, Large1, Vti1a, Tyw1, Plscr5, Slc44a2, Ubn1, Nf2, Zbtb24, Ntf3, Polr1c, Cacna2d1,
Sall3, Hdac2, Elovl6, Arid1b, Nufip2, Gpsm2, Grin2a, Mybbp1a, Clk1, Tmem51, Pank2, Fgf23, Scyl2, Alg2, Cadps2, Meis1, Wdr81, Laptm4b, Fbxo11, Gria3, C1qc, Clcn6, Nr2f1, Wdr6, Chrna4,
Rars1, Mmp16, Myo1a, AU040320, Clic5, Cgnl1, Gde1, Dst, Baiap2l2, Tmem63b, Klf7, Septin5, En2, Gipc3, Poc1a, Fign, Cd200r1, B9d1, Phf14, Cacna1e, Amotl2, Golga1, Gdap2, Pkn2, Ppm1l,
Cntnap2, Boc, Cfap276, Gabbr1, Cnot6l, Cacfd1, Emx2, Retreg1, Tm2d2, Slc30a4, Acbd5, Fgf10, Gpr139, Bmp4, Rbm22, Vps13b, Hacd3, Hoxc8, Kcne1, Meox2, Gjb6, Ric8a, Nlgn2, Kcnj6, Tmem256,
Ncald, Efna4, Cep250, Hmgn1, Anp32e, Mtmr2, Abl2, Atcay, Chst2, Atp8a2, Myt1l, Shank2, Rab10, Glb1, Arx, Rai1, Ppp1r14c, Cyba, Chrna3, Cp, Zbtb5, Dhcr7, Epb41l3, Hipk2, Msl1,
Otogl, Npy2r, Mc1r, Bach2, Nfkb1, Calcoco1, Prss54, Plod2, Usp31, Fbxo41, Trmt2a, Il6st, Cars2, Pex5l, Cimap1d, Clk2, Cd22, Lpin1, Rasl11b, Afap1l2, Arf2, Nbea, Mdk, Spata21, Gabrg1,
Elp6, Mpped2, Klc2, Gpr61, Slitrk2, Pcdhb22, Cacna1s, Rorb, Gsto1, Tcf7, Kmt2d, Nfatc3, Arvcf, Gcnt1, Gnptab, Ptgs1, Faah, Muc5b, Apoe, Aak1, Dnaja4, Cog7, Slc33a1, Hecw1, Rcor3,
Capn7, Fgf20, Abcd4, Ifngr1, Myo15a, Myo7a, Mipep, Endod1, Slc8a3, Zpld1, C1qtnf1, Nsun5, Cggbp1, Cckbr, C2cd2l, Slc17a8, Atf7, Cldn12, Fos, Pi4k2a, Zfp106, Pabpn1, Kdm8, Rabl2, Mir124a-1,
Mitf, Homer1, Tmem87a, Dpysl5, Eml1, Sema6c, Abhd15, Gpr149, Sacs, Dnaaf4, Colec12, Epha4, Lilrb4b, Prepl, Slc41a3, Far2, Tmco6, Upf3b, Grhl2, Nptn, Hcn1, Pkig, Mkks, Mfsd8, Ccdc78,
Scarb2, Nt5c2, Ctsf, Rgs18, Dock4, Slurp2, Pnoc, Oprl1, Hoxa1, Rtn4, Ust, Tram1, Ifit3, Sh3tc2, Zscan10, Gabra4, Rab3il1, Map4k5, Nbl1, Kif5a, Gabbr2, Atp2b1, Napa, Rnf166, Gm12258,
Vegfa, Coro1c, Ptprq, Ube2h, Gpr52, Mir96, Mir199a-2, Lepr, Pgpep1, Ercc2, Eogt, Enpep, Spta1, Trim67, Cdk5r1, Slc6a1, Adgra1, Pspc1, Gabra3, Tspyl5, Snap91, Col11a2, Hfe, Ppfia4, Fndc4,
Ndufs4, Csmd3, Sox2, Nav2, Sec61a2, Nrtn, Adra1d, Prokr1, Smn1, Glra1, Prss53, Itsn1, Ccnt1, Slc6a4, Camk4, Eya2, Stac3, Vegfb, Ntrk3, Slc5a7, Fbxl21, Ffar2, Arr3, Mmaa, Dlg4,
Trib2, Rab5b, Phox2b, Bicd2, Tmem185b, Flt1, Slc12a6, Nmb, Cldn9, Peak1, Trim2, Abca2, Clp1, Gsk3a, Postn, Pop4, Ache, Cacnb4, Kcna6, Lats2, Pah, Rln3, Slc20a2, Cacna2d3, Tubb4a,
Tlcd3b, Kcnj13, Satb1, Galc, Nhs, Ryr2, Fzd4, Sall4, Prss2, Clcn1, Elp2, Krtcap2, Lrp3, Rnmt, Btbd2, Tecpr2, Nhlrc1, Spred1, Ptprz1, Pfdn1, Zbtb43, Csmd1, AI593442, Atpsckmt, Hipk3,
Ccdc28a, Timm8a1, Mtmr3, Ucn, Bltp1, Cacna1b, Lpgat1, Adprm, Tex47, Ptger1, Plp1, Cabp2, Cplx2, Plag1, Slc2a3, Wars1, Kcnt1, Plppr5, Pde8a, Espn, Hoxb1, Selenop, Herpud2, Rnf187, Cdh8,
Ptprf, Adra2c, Ccl3, Atp6v0a4, Ppt2, Tex2, Araf, Cbarp, Fgfr1, Pmel, Atxn1, Ydjc, Top3a, Bace1, Nell1, Cpe, Gpr156, Mcub, Kif13a, Scn10a, Jup, Cfhr1, Gnptg, B3gnt3, Lbr,
Stam, Cfl2, Garin1a, Trpv1, Arl6ip1, Bahd1, Tyrobp, Rnf103, Rnf25, Dgkk, Cyp4f16, Lrit1, Calca, Iffo2, Slc6a2, Gria2, Mlx, Tox, Prx, Vamp1, Chrm2, Otof, Npy1r, Pcsk2, Thra,
Enpp5, Mto1, Tent5a, Naxe, Ptprg, Aspa, Flnc, Prodh, Lncpint, Wdr45, Rapgefl1, Anks1, Pde6b, Zic1, Grm6, Abhd12, Gfi1, Chrm3, Cct3, Prpf40a, Cln3, Gpr15, 9430015G10Rik, Ano8, Cmah,
Six1, Rida, Phgdh, Pcnx4, Src, Elovl5, Smc6, Bacc1, Trpm8, Pkia, B4gat1, Hapln1, Tmem108, Tor1a, Cldn11, Kcna2, Cdk5, Matr3, Ccdc141, Frzb, Lif, Cep128, Rnps1, Zc3h7b, Clpp,
Gas2l2, Zfp69, Pitrm1, Utp4, Ahr, Inhba, Rab15, Becn1, Hexb, Tmem35b, Plekhf2, Irgc, Cers6, Pou4f1, Tmub2, Ino80, Cd274, Catsperz, Zfp91, Cyb5d1, Pstpip2, Cnr1, Ccl2, Il10ra, Opn4,
Adora2a, Mdga2, Klk5, Ankrd11, Suco, Gng7, Tmem145, Pgap3, Hpse2, Hsd17b4, Selp, Phkb, Wbp2, Klhdc1, Bsn, Cyp2u1, Gnao1, Bend6, Cmya5, Neurod2, Mrpl22, Drgx, Lpcat1, Grin2b, Comt,
Slc8b1, Pink1, Colgalt2, Rab5a, Fgf7, Myo1d, Ap1s2, Fgf3, Eva1c, Scn9a, Elmod1, Slc17a6, Nrdc, Tgif1, Spg21, Eif3d, Gabra1, Plekha5, Slc5a5, Fyn, Kif1b, Nt5dc2, Ntn3, Foxe3, Kcnc1,
Pou4f2, Olig2, Nt5dc1, Bambi, Foxa2, Itpr1, Dnajb11, Kcnd3, Spart, Ppard, Gipr, Vgll3, Ift74, Arrdc1, Hdac4, Ntrk1, Clcf1, Cdk13, Spag4, Tbx10, Cdh23, Snap23, Kpna4, Xylb, Enpp1,
Tnks2, Cyp7a1, Trp53cor1, Ucp2, Tmem181a, Fbxo10, Clic6, Pou4f3, Hoxb13, Psip1, Kcnma1, Eef1akmt2, Avp, Tmem116, Tmtc4, Rilpl1, Adra2a, Stmn2, Rell1, Maoa, Erbb3, Acer3, Slc25a12, Grm1, Gria1,
Ptgds, Echs1, Syncrip, Nin, Zmym2, Apmap, Srbd1, Trim14, Igsf11, Kcnj10, Opa1, Dag1, Srr, Tmod2, Ube2l6, Nmnat1, Elavl1, Mir124a-1hg, Pi4ka, S100b, Igf2bp3, Asah1, Mmp9, Zfp629, Wdr38,
Slc45a4, Esr1, Ptpra, Bfsp1, Cdh2, Cep170b, Gmeb2, Zdhhc9, Egfem1, Pdyn, Glyr1, Rdx, Arhgap32, Hmgn3, Chd7, Spag7, Dmtf1, Htr2c, Setd5, Zfp462, Cdkl5, Proser2, Ube2b, Runx2, Zfp326,
Npb, Pex2, H3f3b, Efnb3, Abcc3, Akr7a5, 2810408A11Rik, Sumf1, Musk, Clrn1, Lrba, Osm, Aldh2, Kcnh5, Lrrc41, Phf24, Agap1, Atp6v0d1, Slc7a7, Tram2, Nefl, Ryr1, Eps15l1, Phf6, Lamc1,
Golga5, Pex6, Ofcc1, Nlgn3, Helt, Slc6a9, Pou3f4, Hprt1, Wwox, Strbp, Snx11, Nacc1, Cnrip1, Zic4, Ncoa7, Ap2a2, Ireb2, Osbpl1a, Mapk15, Prlhr, Vwa5a, Trip13, Ttc4, Hdc, Zbtb12,
Polb, Atxn7l1, Fbxo33, Rps26, Atp13a3, Scamp5, Ikzf2, Hoxd1, Klhl9, Rnf170, Avil, Otud7a, Lamb1, Tspan12, Hip1, Dagla, Eefsec, Foxb1, E2f4, Dtnbp1, Hspa4, Tshz3, Htr1f, Bdkrb1, Osbpl8,
Atp13a2, Cacna1d, Ankrd24, Tomm40, Pde4c, Slc29a3, Ap5s1, Cd200l2, Dvl1, Arhgef4, Zfp280d, Irf4, Grm5, Gdap1, Senp7, Slitrk6, Cuedc1, Tars3, Oprd1, Kdm5b, Tbp, Leprotl1, Mon1a, Wfs1, Plxna4,
Ints10, Plcb3, Sec14l4, Slc17a7, Bmal1, Kif3c, Penk, Rb1, Nid1, Drd3, Farp1, Gramd1c, Lrfn2, Gnas, Slc24a5, Cdc37, Tmem72, Stk35, Trpv4, Drd1, Tpp1, Islr2, Slc25a39, Wdsub1, Oxa1l,
Pum2, Ube3a, Tafa1, Dixdc1, Adamtsl4, Pcdh15, Asic1, Glrb, Herc1, Serpinb5, Duoxa2, Tbc1d9b, Sstr4, Chrnb2, Fnip1, Ldhb, Orc6, Kcna1, Lrrc7, Mrgprd, Trpm7, Slc12a5, Stub1, 2700097O09Rik, Plcb2,
Lrrc63, Plscr1, Tafa4, Prkab1, Nlk, Gramd2b, Rpl24, Ighmbp2, Fezf1, Psen1, Ush1g, Madd, Samm50, Ss18, Dis3, Epha10, Tbc1d22b, Ang, Ear6, Dyrk1b, Ppt1, Fbn2, Osbpl6, Ccdc117, Ildr1,
Cttnbp2nl, F2rl1, Col1a1, Ttbk1, Oard1, Lep, Abca12, Nos1ap, E2f3, Idh3b, Rnf10, Spryd3, Gal3st1, Kcnq1, Grk5, Ube2m, Cdc123, Hmgxb4, Grxcr1, Epm2a, Iqgap2, Fgf9, Tenm3, Mfng, Fxr2,
Lman2, Scn1a, Acbd3, Zfp827, Riiad1, Nmur2, Eftud2, Itk, Zfp119a, Hmox2, Msn, Oprk1, Grm7, Htr1b, Sgip1, Dhx9, Nmt2, Dync1h1, Chd8, Gnl1, Prkcsh, Zdhhc5, Gphn, Fam81a, Pomk,
Oplah, Cad, Otoa, Ppp2r5d, Snrnp200, Pcdh12, Begain, Pitx3, Shank3, Uchl1, Gch1, Dhx30, Trpa1, Dnase1l2, Ralbp1, Prkd2, Notch1, Abcg8, Oxtr, Atg4b, Aebp2, Nfix, Pcm1, Ppargc1a, Ralgapa1,
Ciroz, Letmd1, Clstn2, Gabrr1, Npc1, Id3, Oprm1, Esd, Eps8l2, Il15, Bex2, Spp1, Bcl2l15, Git2, Borcs7, Slc26a4, Palm3, Il6, Ralgps1, Setx, Bloc1s5, Ppy, Cep85l, Cib2, Bbs2,
Stk32c, Ngfr, Prkn, Prep, Fshr, Slc48a1, Adora1, Tmem160, Ubl7, Tmem45b, Adnp, Acsl6, Plaa, Foxo3, Pax5, Timp2, Drd2, Mag, Atn1, Noxo1, Atp8b1, Adgrg1, Lag3, Chrnb3, Nos2,
Cant1, Rab18, Scx, Rora, Cul3, Srrm4, Hspd1, P2rx3, Nek11, Kcnip3, Lpcat2, Ckmt1, Mir29a, Akap12, Adipor2, Epgn, Mboat7, Pcdh9, Slc25a46, Mboat1, Col12a1, Aire, Dab1, Gria4, Igf2r,
Tac1, Dbnl, Gpr82, Chrm4, Atoh1, Marveld2, Cep126, Itch, Psap, Tprn, Ptpn2, Crebrf, Ddc, Myh1, Nrg1, Ssbp2, Pkp4, Dym, Llgl2, Bicd1, Opa3, Htt, Adamts5, Rgs4, Fmr1,
Slc12a7, Vdr, Htr3a, Gins4, Svop, Susd6, Nr2f6, Bhlhe22, Agbl1, Msi2, Gabrb3, Mrtfa, Wdr47, Trf, Dnajc11, Ttc17, Gsx1, Galr2, Tiprl, Bex6, Loxhd1, Ercc1, Smg6, Fam110b, B3galt2,
Prkcg, Ehmt1, P2rx2, Nr2e1, Ky, Afg3l2, Tvp23b, Sox14, Cyp2c23, Peds1, 2310039L15Rik, Tbc1d7, Dlg2, Gt(ROSA)26Sor, Mrgpre, Abcd3, Epb41l1, Inhbb, Esr2, Morc2a, Rfxank, Stoml3, Fads3, Mrgbp, Barhl1,
Ube2o, Frmpd4, Nrip3, Lmod3, Sema3e, Fgf11, Esrrg, Mapk6, Htr7, Whrn, Wrnip1, Reln, Rab7, Dynll2, Ndn, Klra7, Rab11fip3, Ltn1, Rps6ka1, Tlr3, Lhfpl2, Edem3, Arsj, Miga1, Asic3,
Cyfip2, Abcc4, Oxt, Toe1, Slc12a2, Mgll, Lat, Acp3, Hoxb8, Myo10, Scamp2, Tmem222, Nr4a2, Grin2d, Ptcd3, Cast, 4930563E22Rik, Zeb1, Nrl, Ccnj, Smoc1, Usp46, Trim23, Map3k1, Kalrn,
Kif1a, Mid1, Rasal2, Sarnp, Gnb1, Bbs4, Sptbn4, Bin2, Tacr1, Plcb1, Stim2, Slc9a9, Spns2, Adarb2, Dnm1l, Gbx1, Slc38a10, Mob2, Wbp1l, Casp3, Casr, Lrrc4, Tamalin, Dysf, Mbp,
Pou2af3, Cdin1, Frmd7, Ntn1, Lpar5, Grid2ip, Ccnd1, Zfp174, Stx1a, Atp2b2, Sema3f, Lama1, Cacna1a, Hipk4, Bdnf, Vdac1, Syngap1, Patj, Aff2, Grin1, Rab11fip4, Serpine2, Fam43a, Jakmip2, Grik5,
Slc6a6, Ctnna2, Rpe65, Kcnj3, Slurp1, Zfp524, Eno3, Naaladl2, Phlpp2, Prdm13, Nipbl, Marveld1, Ntsr1, Vps54, Phldb2, Arrb2, Tomt, Dmrta2, Pak5, Ush1c, Foxp2, Exoc3l, Hif1an, Elp1, P2rx7,
Ctsa, Ajap1, Zfyve27, Esrra, Rab27a, Sufu, Usp53, Auts2, Cln8, Vopp1, Tmem68, Ski, Anapc1, Slitrk1, L1cam, Pirt, Nedd4l, Gpr3, Scn8a, Tardbp, Aars2, Lgals1, Ptges, Mpz, Ndrg4,
Gdf5, Fbxo2, Mettl23, A830031A19Rik, Fkrp, Klhdc7b, Slc27a4, Scrn1, Npr2, Il22, Clrn2, Sstr5, Sp4, Erbin, Atp1a2, Secisbp2l, Lmx1a, Pomc, Sod1, Minar2, Adcy1, Sun1, Nolc1, Zfp689, Stat1,
Awat1, Pycr2, Kcnd2, Eef1b2, Ednrb, Pm20d1, Prkg1, Agrn, Ntrk2, Dnajc5, Triobp, Scn4a, Maf, Nrcam, Pcyox1l, Prrt2, Apobec1, Nipsnap1, Caskin1, Ctsc, Cdkn2aip, Lyst, Fgf14, Trpv3, Adcy8,
Hsd17b1, Ostf1, Grid2, Rbfox3, Spin1, Adam32, Brix1, Ptger3, Tmie, Slc40a1, Myo3b, Elavl4, Foxi1, Rnf7, Otog, Spg11, Zfp706, Mcph1, Zic3, Myo5a, Stambp, Pafah1b1, Slc4a10, Ndrg1, Ubr7,
Relch, Trpc6, Hhatl, Sox10, Lama4, Cntfr, Wnt7a, Prkx, Mafg, Sipa1l1, Adgrv1, Elane, Mmp24, Tlr2, Ppil3, Gabrg2, Npepps, Bicral, Anxa11, Kmt2e, Idua, Ppm1f, Crip2, Mecp2, Ager,
Tfap2a, Tmem132e, Ap5b1, Arap3, Slc6a5, Ap4e1, Sgsh, Gpr152, Tnfrsf14, Ntsr2, Tas2r138, Casp2, Trpm1, Ube2a, Krtap8-1, Disc1, Sod2, Lgi4, Snap25, Zfhx2, Fam8a1, Prex2, Vwa1, Dock3, Nox3,
Grik1, Nol8, Cacng2, Lama2, Jmjd6, Npas3, Tex29, Spag17, Frrs1l, Thop1, Ash1l, Kl, Ankfy1, Prmt8, Ntng2, Hivep2, Slc25a21, Btbd9, Ypel3, B4galnt2, Cldn13, Atp1a3, Ankib1, Atp1b1, Ptgr2,
Rnf217, Aadat, Mcoln1, Ptgs2, Gja1, Mettl15, Sox21, Tpk1, Chn1, Atp2a2, Abcc5, Gtf2ird1, Rxylt1, Rnd3, Sprr1a, Ptgir, Vgf, Selenot, Map1b, Sele, Dusp7, Pmp22, Dbf4, Gnaz, Prkar1b,
Mpdz, H2az1, Nsd3, Hottip, Abhd13, Isl1, Atp1b2, Trpm3, Cpa6, Mms22l, Ntaq1, Il1a, Fastkd5, Ptpn20, Lmo7, Tnnc1, Gcdh, Gabra2, Gcgr, Fgf2, Rac3, Csnk1g3, Tmprss9, Pfdn6, Syce1,
Tbl1xr1, Ywhaz, Glra3, Zmpste24, Usp14, Fkbp1b, Scn11a, Hmbs, Synj1, Pip5k1c, Cox7a2l, Eps8, Cdca8, Otop1, Pomgnt1, Myog, Tlr4, Taok3, Ngf, Tnfaip8l1, Sorbs2, Cntnap4, Csnk1g2, Folh1, Myo6,
Paqr6, Htra2, Slc9a4, Mecom, Trp53, Guk1, Bloc1s4, Rnf41, Sbf2, Epg5, Ednra, Tsc1, Rbm6, Yeats2, Lmtk3, Myc, Dolk, Serpina3n, Ppm1a, Alg6, Pjvk, Cav1, Acy1, Ocm, Gspt2,
Zfp719, Atp6v0a1, Mcoln3, Abca16, Ipp, S1pr2, Cacna2d2, Syngr2, Awat2, Arhgef9, Tmem17, Gng12, Nxph3, Tcf4, Dhtkd1, Bckdk, Hpcal4, Rad51ap1, Camsap3, Pacsin2, Chchd10, Adora3, Acsf2, Tap1, Lxn,
Ylpm1, Spink12, Ficd, Hnrnpu, Zic2, Irgm2, Zfp422, Pla2g5, Ppp2r5c
